# thiamine biosynthetic process

Organism: Candida dubliniensis CD36
Source: Gene Ontology annotations
Aspect: biological process
Evidence codes: IEA electronic annotation

The chemical reactions and pathways resulting in the formation of thiamine (vitamin B1), a water soluble vitamin present in fresh vegetables and meats, especially liver.

Genes annotated directly (1):
- CD36_20480 (uncharacterized protein): acts upstream of or within, IEA

Further genes annotated to more specific terms (2):
- PHO114 (Pho114p)
- PHO113 (acid phosphatase)

Identifier: GO:0009228
Synonyms: thiamin anabolism; thiamin biosynthetic process; thiamine biosynthesis; thiamine formation; thiamine synthesis; vitamin B1 biosynthesis
Parent terms: is a thiamine metabolic process; is a primary alcohol biosynthetic process; is a thiamine-containing compound biosynthetic process
Child terms with annotated genes: thiamine salvage (2)
